Gene set: Human gammaherpesvirus 8 ORF46 (gene: ORF46)
Species: Homo sapiens
Database: Enrichr library Virus-Host PPI P-HIPSTer 2020
Set type: human proteins that interact, or are predicted to interact, with a virus or viral protein
Resource: http://phipster.org/

Genes (17):
ELAVL1, ESR1, GGA1, GGA2, GGA3, GLYATL2, HGS, NPM1, RAD23B, STAM, STAM2, SUMO2, TOM1, TOM1L1, TOM1L2, UNG, YWHAZ
